# MG(0:0/22:5(7Z,10Z,13Z,16Z,19Z)/0:0)

Organism: Homo sapiens
Source: Harmonizome dataset HMDB Metabolites of Enzymes
Set type: metabolite
Association: protein-metabolite associations by manual literature curation
Measurement: association by literature curation

Genes (8):
- ACP6 (acid phosphatase 6, lysophosphatidic)
- AGK (acylglycerol kinase)
- ENPP6 (ectonucleotide pyrophosphatase/phosphodiesterase 6)
- LIPE (lipase E, hormone sensitive type)
- MGLL (monoglyceride lipase)
- MOGAT1 (monoacylglycerol O-acyltransferase 1)
- MOGAT2 (monoacylglycerol O-acyltransferase 2)
- MOGAT3 (monoacylglycerol O-acyltransferase 3)

Link: http://www.hmdb.ca/metabolites/HMDB11556
